Ca9-22
Homo sapiens, Enrichr library DepMap WG CRISPR Screens Sanger CellLines 2019

Set type: genes whose CRISPR knockout reduces the fitness of a cancer cell line
Resource: https://depmap.org/

Genes (590):
AARS2, AASDHPPT, ACTR3, ADAM21, ADAR, AGAP7P, AGBL3, AIFM1, AK2, AKTIP, ALG13, ALG5, ANKRD49, ANLN, AP1S2, AP3S1, APC, API5, ARFRP1, ARHGAP11A, ARL1, ARPC2, ARPC3, ASCC3, ATP5F1C,
ATP5PB, ATP5PD, ATP5PO, ATP6V0E1, AURKAIP1, BAK1, BARD1, BCL10, BCS1L, BNIP3, BPTF, BRD8, BTAF1, BUD13, C12orf75, C19orf25, C1orf52, C6orf89, CAMLG, CAP1, CCAR1, CCDC12, CCDC174, CCDC179, CCDC86,
CCDC90B, CCNC, CCNL1, CD3D, CDAN1, CDCA5, CDIPT, CDK12, CENATAC, CEP70, CEP97, CFAP20, CFL1, CHCHD3, CHD4, CIP2A, CLASRP, CLPP, CMC1, CMTR1, CNOT1, CNOT9, COA3, COA5, COG3,
COG4, COG6, COG7, COG8, COMMD2, COQ2, COQ4, COX10, COX16, COX19, COX20, COX5A, COX6B1, COX6C, COX7C, COX8A, CRLS1, CSTF1, CTAGE9, CTDNEP1, CTPS1, CTU1, CTU2, CUL1, CWC25,
CWF19L2, CYCS, CYP3A43, DDX1, DDX11, DDX28, DDX42, DDX51, DEFB103A, DERL1, DHRSX, DHX30, DHX35, DIAPH3, DIS3, DKK1, DLD, DNAAF10, DNAJA1, DNAJB6, DNAJC11, DNAJC19, DNAJC9, DNLZ, DNM1L,
DNMT1, DPAGT1, DPY30, DROSHA, DSEL, E4F1, EDF1, EED, EEF1G, EIF3L, EIF4G2, ELP2, ELP5, ELP6, EMC1, EMC7, ENO1, EP400, ERCC6-PGBD3, ERCC6L, EXOC1, EXOC2, EXOC5, EXOC7, EXOC8,
F8A3, FAM133A, FAM25A, FAM91A1, FAR2, FASTKD2, FBXL12, FECH, FNTB, FOSL1, FTSJ3, FXN, GABARAP, GABPB1, GADD45GIP1, GAR1, GET3, GFM1, GLE1, GMNN, GNB1L, GOLT1B, GPHRA, GPI, GRSF1,
GTF2H2, GTF3C3, GTF3C4, GTF3C5, GTPBP8, H2AC12, HAPLN2, HCCS, HEPN1, HGS, HNRNPA2B1, HNRNPM, HSBP1, HSCB, HSPD1, HUS1, HYOU1, ICE2, ICMT, IDH3A, IDI1, IER3IP1, IMMT, ING3, INO80B,
INS, INTS10, INTS12, INTS15, INTS5, IPO7, ISCA1, ISCA2, KATNB1, KCNJ9, KCTD10, KDM2A, KIF14, KRT86, KRTAP10-4, KRTAP12-4, KRTAP19-3, KRTAP19-7, KRTAP4-7, KRTAP5-3, LCE2B, LCE3D, LENG1, LENG8, LGALS9,
LIAS, LIG1, LLPH, LMNA, LRPPRC, LUC7L2, LYRM2, MARS2, MCL1, MCMBP, MCPH1, MCTS1, MED12, MED19, MED29, MED8, METTL17, METTL3, METTL9, MICOS10, MIS18BP1, MIX23, MLST8, MMS19, MNAT1,
MRGBP, MRM2, MRPL1, MRPL10, MRPL11, MRPL14, MRPL16, MRPL17, MRPL18, MRPL19, MRPL20, MRPL21, MRPL23, MRPL24, MRPL27, MRPL28, MRPL3, MRPL30, MRPL32, MRPL33, MRPL35, MRPL37, MRPL38, MRPL41, MRPL42,
MRPL43, MRPL44, MRPL45, MRPL46, MRPL47, MRPL48, MRPL52, MRPL53, MRPL54, MRPL55, MRPL58, MRPL9, MRPS11, MRPS12, MRPS15, MRPS18A, MRPS18C, MRPS2, MRPS22, MRPS23, MRPS24, MRPS25, MRPS26, MRPS27, MRPS28,
MRPS30, MRPS31, MRPS33, MRPS34, MRPS35, MRPS5, MRPS6, MTG2, MTIF2, MTPAP, MTRF1, MYH9, MYL6, NAA25, NANP, NASP, NBAS, NCK1, NCKAP1, NCKAP5L, NDC1, NDUFA11, NDUFA13, NDUFA3, NDUFA5,
NDUFA6, NDUFA8, NDUFAF1, NDUFB1, NDUFB2, NDUFB4, NDUFB5, NDUFB6, NDUFB7, NDUFB8, NDUFC1, NDUFC2, NDUFS1, NDUFS2, NDUFS5, NDUFS7, NDUFV1, NELFA, NELFE, NFU1, NFYA, NFYB, NHLRC2, NIPBL, NOC4L,
NOL11, NOLC1, NOP53, NOP9, NRBF2, NRDC, NSMCE3, NSUN4, NUDCD3, NUMA1, NUP35, NXF1, NXF2, OIP5, OLA1, ORC5, OSBP, OXA1L, PAF1, PARP11, PARS2, PAXBP1, PCDHA2, PDE12, PDSS1,
PFDN1, PFN1, PGAM1, PGK1, PIGY, PIK3CA, PIK3R4, PITRM1, PLAC9, PLG, POLR1D, POLR1E, POLR1G, POLR2M, POLR3G, POMZP3, POTEG, POU5F1, PPIE, PPIL1, PPP1R15B, PPP2CA, PRDX3, PRKACA, PRKRIP1,
PRPF39, PRR3, PSG2, PSMC5, PTAR1, PTMA, PTMS, QRSL1, RAB18, RAB28, RAB6A, RAD9A, RANBP1, RBM28, RBM48, RBSN, RCN2, RCOR1, REV3L, REXO2, RFC1, RGP1, RGPD2, RHOA, RIC1,
RICTOR, RILP, RMI1, RNASEK, RNF103-CHMP3, RNF168, RPAIN, RPL26L1, RPL29, RPN2, RPP25L, RPS19BP1, RPUSD4, RRAGA, RRAGC, RRP36, RTCB, RTN4IP1, RTRAF, RWDD4, SAP130, SAR1A, SARS2, SART1, SCO1,
SEC16A, SEC62, SEC63, SFSWAP, SHLD1, SHLD2, SHQ1, SINHCAF, SKP2, SLC25A26, SLC25A5, SLC2A1, SLC4A7, SLIRP, SMG7, SMS, SNAP23, SNIP1, SNRNP48, SNRPC, SOD2, SPANXN2, SPPL3, SPRR2G, SPTLC1,
SRF, SRP14, SRP72, SRPRB, SSBP1, STAG2, STAMBP, STX4, STX5, STXBP3, SUGT1, SUPT4H1, SUZ12, SVBP, TAF13, TAF1D, TAMM41, TARS2, TAS2R46, TBCC, TBCE, TBL1XR1, TCERG1, TEFM, TELO2,
TFAM, TFAP4, TFB1M, TFB2M, TFDP1, THG1L, TIMM17A, TIMM22, TIMM50, TMEM14B, TMEM167A, TMEM41B, TOMM20, TPI1, TPRKB, TRAPPC13, TRAPPC2L, TRMT10C, TRPM7, TSEN2, TSEN34, TSEN54, TSFM, TTC4, TUBG2,
TUFM, UBA3, UBA6, UBE2H, UBIAD1, UCHL5, UGT1A5, UQCRB, UQCRC1, UQCRH, UQCRQ, URM1, UROD, UROS, USP1, USP36, USP7, USP8, VCL, VDAC2, VHL, VMA12, VMA22, VPS16, VPS35,
VPS36, VPS37A, VPS41, VPS45, VPS50, VPS51, VPS52, VPS53, VPS54, VRK1, WAPL, WBP1, WDR46, WDR48, WDR55, WDR7, WDR74, WNK1, WNT6, XPOT, XRCC3, XRN1, YARS2, YEATS4, YIPF5,
YPEL5, YWHAE, YWHAZ, YY1, ZC3H13, ZCRB1, ZMAT5, ZNF236, ZNF479, ZNF574, ZNF593, ZNF658, ZNF705G, ZNHIT6, ZRSR2
